WASHC2C
Homo sapiens, miEAA, miRTarBase mature

microRNAs (12):
- hsa-miR-6502-3p
- hsa-miR-208b-3p
- hsa-miR-208a-3p
- hsa-miR-499a-5p
- hsa-miR-149-5p
- hsa-miR-3667-5p
- hsa-miR-591
- hsa-miR-548ao-3p
- hsa-miR-27a-3p
- hsa-miR-145-5p
- hsa-miR-5195-3p
- hsa-miR-598-3p
